Organism: Homo sapiens
Source: Enrichr library Rare Diseases AutoRIF Gene Lists
Set type: genes associated with a disease
Resource: https://amp.pharm.mssm.edu/geneshot/

Genes (30):
CXCL2, AMT, PTGS2, SRL, MPO, HMOX1, JAK2, GAN, LYN, TTPA, RAC2, PTX3, TLR2, C5AR1, CCR7, G6PD, SRC, CFI, SYK, CSF3R, BOLL, TNF, C5, C3, CALR,
EPX, MIP, TYR, C6, EPO

Gene set: Myeloperoxidase deficiency
